# PMC12211054-spectrum.00100-25-s0002.pdf-81-ZNF678_ZNF678

Organism: Homo sapiens
Source: Harmonizome dataset Rummagene Transcription Factor Associations 2026
Set type: transcription factor
Association: gene-transcription factor associations from automated text-mining of biomedical literature
Measurement: association by text-mining

Genes (28):
- ZNF680 (zinc finger protein 680)
- ZNF684 (zinc finger protein 684)
- ZNF688 (zinc finger protein 688)
- ZNF691 (zinc finger protein 691)
- ZNF7 (zinc finger protein 7)
- ZNF700 (zinc finger protein 700)
- ZNF728 (zinc finger protein 728)
- ZNF768 (zinc finger protein 768)
- ZNF770 (zinc finger protein 770)
- ZNF771 (zinc finger protein 771)
- ZNF776 (zinc finger protein 776)
- ZNF777 (zinc finger protein 777)
- ZNF780A (zinc finger protein 780A)
- ZNF787 (zinc finger protein 787)
- ZNF799 (zinc finger protein 799)
- ZNF805 (zinc finger protein 805)
- ZNF837 (zinc finger protein 837)
- ZNF84 (zinc finger protein 84)
- ZNF850 (zinc finger protein 850)
- ZNF852 (zinc finger protein 852)
- ZNF92 (zinc finger protein 92)
- ZNHIT2 (zinc finger HIT-type containing 2)
- ZRANB2 (zinc finger RANBP2-type containing 2)
- ZSCAN26 (zinc finger and SCAN domain containing 26)
- ZSCAN30 (zinc finger and SCAN domain containing 30)
- ZXDA (zinc finger X-linked duplicated A)
- ZYG11B (zyg-11 family member B, cell cycle regulator)
- ZYX (zyxin)

Study: PMC12211054
